Organism: Homo sapiens
Source: Harmonizome dataset NURSA Protein-Protein Interactions
Set type: interacting protein
Association: protein-protein associations by co-occurrence of proteins in complexes recovered using IP-MS
Measurement: protein complex by immuno-precipitation followed by mass spectrometry

Genes (1):
- PPP2CB (protein phosphatase 2 catalytic subunit beta)

Gene set: ERCC1
excision repair cross-complementation group 1. The product of this gene functions in the nucleotide excision repair pathway, and is required for the repair of DNA lesions such as those induced by UV light or formed by electrophilic compounds including cisplatin. The encoded protein forms a heterodimer with the XPF endonuclease (also known as ERCC4), and the heterodimeric endonuclease catalyzes the 5' incision in the process of excising the DNA lesion. The heterodimeric endonuclease is also involved in recombinational DNA repair and in the repair of inter-strand crosslinks. Mutations in this gene result in cerebrooculofacioskeletal syndrome, and polymorphisms that alter expression of this gene may play a role in carcinogenesis. Multiple transcript variants encoding different isoforms have been found for this gene. The last exon of this gene overlaps with the CD3e molecule, epsilon associated protein gene on the opposite strand. [provided by RefSeq, Oct 2009] (NCBI Entrez Gene Database, 2067)
Link: http://www.ncbi.nlm.nih.gov/gene/2067
